regulation of telomerase activity
Homo sapiens, Harmonizome dataset GO Biological Process Annotations 2023

Any process that modulates the frequency, rate or extent of telomerase activity, the catalysis of the reaction: deoxynucleoside triphosphate + DNA(n) = diphosphate + DNA(n+1). Telomerases catalyze extension of the 3'- end of a DNA strand by one deoxynucleotide at a time using an internal RNA template that encodes the telomeric repeat sequence. (Gene Ontology, GO_0051972)

Link: http://amigo.geneontology.org/amigo/term/GO_0051972
Set type: biological process
Association: gene-biological process associations from curated gene annotations
Measurement: association by literature curation

Genes (46):
- ACD (ACD shelterin complex subunit and telomerase recruitment factor)
- ATM (ATM serine/threonine kinase)
- AURKB (aurora kinase B)
- CCT2 (chaperonin containing TCP1 subunit 2)
- CCT4 (chaperonin containing TCP1 subunit 4)
- CTNNB1 (catenin beta 1)
- DKC1 (dyskerin pseudouridine synthase 1)
- ERCC4 (ERCC excision repair 4, endonuclease catalytic subunit)
- GDF1 (growth differentiation factor 1)
- GREM1 (gremlin 1, DAN family BMP antagonist)
- GRHL2 (grainyhead like transcription factor 2)
- HMBOX1 (homeobox containing 1)
- HSP90AA1 (heat shock protein 90 alpha family class A member 1)
- HSP90AB1 (heat shock protein 90 alpha family class B member 1)
- KLF4 (KLF transcription factor 4)
- MAP2K7 (mitogen-activated protein kinase kinase 7)
- MAP3K4 (mitogen-activated protein kinase kinase kinase 4)
- MAPK1 (mitogen-activated protein kinase 1)
- MAPK15 (mitogen-activated protein kinase 15)
- MAPK3 (mitogen-activated protein kinase 3)
- MAPKAPK5 (MAPK activated protein kinase 5)
- MEN1 (menin 1)
- MYC (MYC proto-oncogene, bHLH transcription factor)
- NABP2 (nucleic acid binding protein 2)
- NEK2 (NIMA related kinase 2)
- NEK7 (NIMA related kinase 7)
- NVL (nuclear VCP like)
- PARM1 (prostate androgen-regulated mucin-like protein 1)
- PARN (poly(A)-specific ribonuclease)
- PARP4 (poly(ADP-ribose) polymerase family member 4)
- PIF1 (PIF1 5'-to-3' DNA helicase)
- PINX1 (PIN2 (TERF1) interacting telomerase inhibitor 1)
- PKIB (cAMP-dependent protein kinase inhibitor beta)
- PNKP (polynucleotide kinase 3'-phosphatase)
- POT1 (protection of telomeres 1)
- PRKCQ (protein kinase C theta)
- PTGES3 (prostaglandin E synthase 3)
- SMG6 (SMG6 nonsense mediated mRNA decay factor)
- SRC (SRC proto-oncogene, non-receptor tyrosine kinase)
- TCP1 (t-complex 1)
- TERF1 (telomeric repeat binding factor 1)
- TNIP1 (TNFAIP3 interacting protein 1)
- TNKS (tankyrase)
- TP53 (tumor protein p53)
- WRAP53 (WD repeat containing antisense to TP53)
- XRCC5 (X-ray repair cross complementing 5)
